Cell type: Neutrophil, Brain, Glioma
Species: Homo sapiens
Database: CellMarker 2.0
Cell Ontology: CL:0000775
Papers: EVA1C Is a Potential Prognostic Biomarker and Correlated With Immune Infiltration Levels in WHO Grade II/III Glioma. Frontiers in immunology 2021 (PMID 34267752) | Immune Infiltrating Cells-Derived Risk Signature Based on Large-scale Analysis Defines Immune Landscape and Predicts Immunotherapy Responses in Glioma Tumor Microenvironment. Frontiers in immunology 2021 (PMID 34489938) | Matrix Remodeling-Associated Protein 8 as a Novel Indicator Contributing to Glioma Immune Response by Regulating Ferroptosis. Frontiers in immunology 2022 (PMID 35281049)
Tissue: Brain
Condition: Glioma

Marker genes (4):
- CCR7 (C-C motif chemokine receptor 7): experiment (PMID 34267752)
- CEACAM8 (CEA cell adhesion molecule 8): review (PMID 34489938)
- ITGAM (integrin subunit alpha M): experiment (PMID 34267752)
- MXRA8 (matrix remodeling associated 8): review (PMID 35281049)
